Gene set: TG(22:4(7Z,10Z,13Z,16Z)/22:5(7Z,10Z,13Z,16Z,19Z)/22:5(4Z,7Z,10Z,13Z,16Z))
Species: Homo sapiens
Database: Harmonizome dataset HMDB Metabolites of Enzymes
Link: http://www.hmdb.ca/metabolites/HMDB54884
Set type: metabolite
Association: protein-metabolite associations by manual literature curation
Measurement: association by literature curation

Genes (34):
MOGAT2, APOB, CD36, PNPLA3, APOA1, CPT2, LIPG, DGAT1, APOA5, APOC3, APOE, SLC27A1, DGAT2, MOGAT3, P4HB, CPT1A, CETP, LPL, PNLIPRP1, MTTP, LIPE, LIPF, CES1, LIPA, MGLL,
MOGAT1, PLB1, PNLIPRP2, APOA4, PNLIP, CEL, PNPLA4, CPT1B, LIPC
